Gene set: Thin rib
Species: Homo sapiens
Database: Enrichr library DisGeNET
Set type: genes associated with a disease
Resource: https://www.disgenet.org

Genes (25):
- COL11A1 (collagen type XI alpha 1 chain)
- CHRND (cholinergic receptor nicotinic delta subunit)
- SERPINH1 (serpin family H member 1)
- OBSL1 (obscurin like cytoskeletal adaptor 1)
- SCARF2 (scavenger receptor class F member 2)
- CHRNA1 (cholinergic receptor nicotinic alpha 1 subunit)
- P3H1 (prolyl 3-hydroxylase 1)
- CCDC8 (coiled-coil domain containing 8 subunit of 3M complex)
- CUL7 (cullin 7)
- DOK7 (docking protein 7)
- MUSK (muscle associated receptor tyrosine kinase)
- LIFR (LIF receptor subunit alpha)
- WNT1 (Wnt family member 1)
- SKI (SKI proto-oncogene)
- SEC24D (SEC24 homolog D, COPII component)
- DNM2 (dynamin 2)
- TBCE (tubulin folding cofactor E)
- LMNA (lamin A/C)
- ZMPSTE24 (zinc metallopeptidase STE24)
- RAPSN (receptor associated protein of the synapse)
- COL2A1 (collagen type II alpha 1 chain)
- CHRNG (cholinergic receptor nicotinic gamma subunit)
- SOX9 (SRY-box transcription factor 9)
- ORC1 (origin recognition complex subunit 1)
- HDAC6 (histone deacetylase 6)
